MP_ABNORMAL_INTESTINAL_SMOOTH_MUSCLE_MORPHOLOGY
Mus musculus, MSigDB 2026.2.Mm, Mammalian Phenotype Ontology

any structural anomaly of the nonstriated, involuntary muscle tissue lining the intestine

Exact source: MP:0008802

Members (8):
Qprt, Igsf3, Nup35, Htr2a, Inpp5d, Rbpms, Clmp, Igf2bp1
